Organism: Homo sapiens
Source: Rat Genome Database disease ontology annotations
Evidence codes: ISO sequence orthology

Genes annotated directly (1):
- KCNJ16 (potassium inwardly rectifying channel subfamily J member 16): ISO PMID:30605394

Disease: Respiratory Underresponsiveness to Hypoxia and Hypercapnia
Identifier: DOID:9008852
Parent terms: is a respiratory failure
